Organism: Homo sapiens
Source: miEAA, miRWalk GO mature

microRNAs (21):
hsa-miR-1-3p, hsa-miR-10a-5p, hsa-miR-1226-3p, hsa-miR-124-3p, hsa-miR-125b-5p, hsa-miR-128-3p, hsa-miR-155-5p, hsa-miR-186-5p, hsa-miR-193b-3p, hsa-miR-19b-1-5p, hsa-miR-200a-3p, hsa-miR-26b-5p, hsa-miR-30a-5p, hsa-miR-30c-5p, hsa-miR-320a-3p, hsa-miR-331-3p, hsa-miR-335-5p, hsa-miR-484, hsa-miR-615-3p, hsa-miR-92a-3p, hsa-miR-93-5p

microRNA set: GO0016331 morphogenesis of embryonic epithelium
